# mycophenolic acid BOSS

Organism: Homo sapiens
Source: Enrichr library DSigDB
Set type: genes related to a drug: targets, kinase assay hits, perturbation signatures and literature links
Resource: http://tanlab.ucdenver.edu/DSigDB/DSigDBv1.0/

Genes (49):
ABCA1 ABCC2 ACE ACKR5 ALB AR ATP4A AURKB CASP3 CD19 CD4 CD8A CDT1 CYP1A2 CYP2C8 EDN1 ESR1 GYPE HBB HLP HSD17B10 ICAM1 IL2 IL27 IL2RA
IL2RB IL6 IMPDH1 IMPDH2 INS MDM2 MDM4 MTG1 MTOR NFKBIL1 NUP214 PGP PPARG RAPGEF5 REG3A RNASEH2A SMN1 SMN2 STK33 TDP1 TNF TP53 UGT1A10 UGT2B7
